Organism: Mus musculus
Source: miEAA, NPInter mature

microRNAs (1):
- mmu-miR-292a-5p

microRNA set: Gm24888
